# autosomal dominant nonsyndromic deafness 70

Organism: Rattus norvegicus
Source: Alliance of Genome Resources disease annotations
Evidence codes: IEA electronic annotation

An autosomal dominant nonsyndromic deafness that has material basis in mutation in the MCM2 gene on chromosome 3q21.

Associated genes (1):
- Mcm2 (minichromosome maintenance complex component 2): implicated via orthology, IEA based on MCM2 (Hsa)

Identifier: DOID:0110592
Synonyms: autosomal dominant deafness 70; AUTOSOMAL DOMINANT NONSYNDROMIC HEARING LOSS 70; DEAFNESS, AUTOSOMAL DOMINANT 70; DFNA70; MCM2-related condition
Parent terms: is a autosomal dominant nonsyndromic deafness
